Organism: Homo sapiens
Source: Harmonizome dataset GeneSigDB Published Gene Signatures
Set type: PubMedID
Association: gene-PubMedID associations by PubMedID of publication reporting gene signature
Measurement: association by data aggregation

Genes (26):
CDC42EP3 IGKC IGHG3 FLRT3 TIMP3 PLA2G2A IGLJ3 FABP4 GPX3 CNN1 ACTA2 THBS1 TPM2 LMOD1 CALD1 BGN MYH11 SYTL2 PLPP3 LPP NTRK2 PALM2AKAP2 A2M CEBPD HSD11B1
MYLK

Set: 18288381-Table3
Study: PMID:18288381
Link: http://genesigdb.org/genesigdb/signaturedetail.jsp?signatureId=18288381-Table3
